microRNA set: 20220842
Species: Gallus gallus
Database: miEAA, miRBase Pubmed precursor

microRNAs (1):
- gga-mir-2954
